GO0036148 phosphatidylglycerol acyl chain remodeling
Homo sapiens, miEAA, miRWalk GO mature

microRNAs (30):
- hsa-miR-92b-3p
- hsa-miR-331-3p
- hsa-miR-2116-3p
- hsa-miR-338-3p
- hsa-miR-7-5p
- hsa-miR-15a-5p
- hsa-miR-335-5p
- hsa-let-7b-5p
- hsa-miR-26b-5p
- hsa-miR-99b-5p
- hsa-miR-326
- hsa-miR-193b-3p
- hsa-miR-10b-5p
- hsa-miR-125b-5p
- hsa-miR-186-5p
- hsa-miR-10a-5p
- hsa-miR-155-5p
- hsa-miR-340-5p
- hsa-miR-21-5p
- hsa-miR-92a-3p
- hsa-miR-128-3p
- hsa-miR-125a-5p
- hsa-miR-375-3p
- hsa-miR-130b-3p
- hsa-miR-124-3p
- hsa-miR-449c-5p
- hsa-miR-19b-3p
- hsa-miR-30a-5p
- hsa-miR-181a-5p
- hsa-miR-146b-5p
